cardiac muscle cell development
Homo sapiens, Harmonizome dataset GO Biological Process Annotations 2025

The process whose specific outcome is the progression of a cardiac muscle cell over time, from its formation to the mature state. (Gene Ontology, GO_0055013)

Link: http://amigo.geneontology.org/amigo/term/GO:0055013
Set type: biological process
Association: gene-biological process associations from curated gene annotations
Measurement: association by literature curation

Genes (26):
- MYH6 (myosin heavy chain 6)
- CXADR (CXADR cell adhesion molecule)
- HEY2 (hes related family bHLH transcription factor with YRPW motif 2)
- MYL2 (myosin light chain 2)
- ALPK3 (alpha kinase 3)
- CSRP3 (cysteine and glycine rich protein 3)
- BMP10 (bone morphogenetic protein 10)
- PDLIM5 (PDZ and LIM domain 5)
- ALPK2 (alpha kinase 2)
- NKX2-5 (NK2 homeobox 5)
- TCAP (titin-cap)
- MYLK3 (myosin light chain kinase 3)
- OBSL1 (obscurin like cytoskeletal adaptor 1)
- ASB2 (ankyrin repeat and SOCS box containing 2)
- FMNL3 (formin like 3)
- LRRC10 (leucine rich repeat containing 10)
- PDGFRA (platelet derived growth factor receptor alpha)
- VEGFA (vascular endothelial growth factor A)
- TTR (transthyretin)
- ACTC1 (actin alpha cardiac muscle 1)
- SLC8A1 (solute carrier family 8 member A1)
- MYH11 (myosin heavy chain 11)
- NKX2-6 (NK2 homeobox 6)
- PDGFRB (platelet derived growth factor receptor beta)
- ADPRHL1 (ADP-ribosylhydrolase like 1)
- SORBS2 (sorbin and SH3 domain containing 2)
